Organism: Mus musculus
Source: miEAA, GO Annotations indirect mature

microRNAs (41):
mmu-let-7b-5p, mmu-miR-106a-5p, mmu-miR-135a-5p, mmu-miR-136-5p, mmu-miR-146a-5p, mmu-miR-146b-5p, mmu-miR-148a-3p, mmu-miR-148b-3p, mmu-miR-152-3p, mmu-miR-15a-5p, mmu-miR-16-5p, mmu-miR-17-5p, mmu-miR-181a-5p, mmu-miR-19b-3p, mmu-miR-200b-3p, mmu-miR-204-5p, mmu-miR-20a-5p, mmu-miR-216a-5p, mmu-miR-216b-5p, mmu-miR-223-3p, mmu-miR-24-3p, mmu-miR-26a-5p, mmu-miR-297a-5p, mmu-miR-301b-3p, mmu-miR-30e-5p,
mmu-miR-324-3p, mmu-miR-329-3p, mmu-miR-339-5p, mmu-miR-340-5p, mmu-miR-345-3p, mmu-miR-34b-5p, mmu-miR-362-3p, mmu-miR-362-5p, mmu-miR-425-5p, mmu-miR-451a, mmu-miR-466i-3p, mmu-miR-541-5p, mmu-miR-758-3p, mmu-miR-760-5p, mmu-miR-7b-5p, mmu-miR-9-5p

microRNA set: ionotropic glutamate receptor signaling pathway (GO:0035235)
